Organism: Homo sapiens
Source: BloodGen3 blood transcription modules
Method: co-expression across 16 blood transcriptome conditions

Genes (38):
- PIH1D1 (PIH1 domain containing 1)
- NOL8 (nucleolar protein 8)
- GSPT2 (G1 to S phase transition 2)
- UPRT (uracil phosphoribosyltransferase homolog)
- BBS2 (Bardet-Biedl syndrome 2)
- EOLA2 (endothelium and lymphocyte associated ASCH domain 2)
- LAX1 (lymphocyte transmembrane adaptor 1)
- CFAP298 (cilia and flagella associated protein 298)
- DYRK4 (dual specificity tyrosine phosphorylation regulated kinase 4)
- MTERF3 (mitochondrial transcription termination factor 3)
- DROSHA (drosha ribonuclease III)
- LONP1 (lon peptidase 1, mitochondrial)
- EXOSC7 (exosome component 7)
- MDC1 (mediator of DNA damage checkpoint 1)
- DDX50 (DExD-box helicase 50)
- FASTKD4 (FASTK mitochondrial RNA regulator 4)
- ARV1 (ARV1 fatty acid homeostasis modulator)
- POLR1C (RNA polymerase I and III subunit C)
- LLGL1 (LLGL scribble cell polarity complex component 1)
- VPS45 (vacuolar protein sorting 45 homolog)
- MLLT11 (MLLT11 transcription factor 7 cofactor)
- NSUN4 (NOP2/Sun RNA methyltransferase 4)
- ZNF211 (zinc finger protein 211)
- QDPR (quinoid dihydropteridine reductase)
- BCL7C (BAF chromatin remodeling complex subunit BCL7C)
- APOBEC3F (apolipoprotein B mRNA editing enzyme catalytic subunit 3F)
- ZNF644 (zinc finger protein 644)
- UPF3A (UPF3A regulator of nonsense mediated mRNA decay)
- RNASEH1 (ribonuclease H1)
- PRKCA (protein kinase C alpha)
- SP4 (Sp4 transcription factor)
- ACO1 (aconitase 1)
- UNG (uracil DNA glycosylase)
- MRPS9 (mitochondrial ribosomal protein S9)
- TCEAL3 (transcription elongation factor A like 3)
- ALKBH3 (alkB homolog 3, alpha-ketoglutarate dependent dioxygenase)
- ELP2 (elongator acetyltransferase complex subunit 2)
- NET1 (neuroepithelial cell transforming 1)

Module: M14.4 Gene transcription
Module aggregate: A1
